Organism: Sus scrofa
Source: Gene Ontology annotations
Aspect: biological process
Evidence codes: IBA biological aspect of ancestor; IEA electronic annotation; ISS sequence or structural similarity

Genes annotated directly (6):
- PLPP1 (phospholipid phosphatase 1): involved in, ISS
- PLPP2 (phospholipid phosphatase 2): involved in, IEA
- PLPP3 (phospholipid phosphatase 3): involved in, IEA
- SGPP1 (sphingosine-1-phosphate phosphatase 1): involved in, IBA
- SGPP2 (sphingosine-1-phosphate phosphatase 2): involved in, IBA; IEA
- SPHK1: involved in, IEA

Further genes annotated to more specific terms (13):
ACER1, ACER2, SPTSSB, ACER3, ASAH1, A0A8W4FF48, SPTLC2, GBA1, SPTLC3, SPTLC1, SPHK2, SPTSSA, ASAH2

GO term: sphingosine metabolic process
The chemical reactions and pathways involving sphingosine (sphing-4-enine), trans-D-erytho-2-amino-octadec-4-ene-1,3-diol, a long chain amino diol sphingoid base that occurs in most sphingolipids in animal tissues.
Identifier: GO:0006670
Synonyms: (4E)-sphing-4-enine metabolic process; (4E)-sphing-4-enine metabolism; sphing-4-enine metabolic process; sphing-4-enine metabolism; sphingosine metabolism
Parent terms: is a diol metabolic process; is a sphingoid metabolic process
Child terms with annotated genes: sphingosine biosynthetic process (14)
